H2AFZ (part 3 of 4)
Homo sapiens, Harmonizome dataset ENCODE Transcription Factor Targets

H2A histone family, member Z. Histones are basic nuclear proteins that are responsible for the nucleosome structure of the chromosomal fiber in eukaryotes. Nucleosomes consist of approximately 146 bp of DNA wrapped around a histone octamer composed of pairs of each of the four core histones (H2A, H2B, H3, and H4). The chromatin fiber is further compacted through the interaction of a linker histone, H1, with the DNA between the nucleosomes to form higher order chromatin structures. This gene encodes a replication-independent member of the histone H2A family that is distinct from other members of the family. Studies in mice have shown that this particular histone is required for embryonic development and indicate that lack of functional histone H2A leads to embryonic lethality. [provided by RefSeq, Jul 2008] (NCBI Entrez Gene Database, 3015)

Link: http://www.ncbi.nlm.nih.gov/gene/3015
Set type: transcription factor
Association: target gene-transcription factor associations by binding of transcription factor near transcription start site of gene
Measurement: transcription factor DNA-binding by ChIP-seq

Genes, continued:
ALKBH6, GPT2, CALHM2, APLP2, CNST, CHCT1, LOC100505478, MIR4483, KRT222, ERAL1, LRRIQ1, KRTAP4-12, ABHD11, LRSAM1, EDDM3B, COA5, IZUMO2, LOC100287010, FITM2, EEF1AKMT3, MMGT1, CCAR1, MFSD2A, FAM171B, ENPP7,
FGFR1, BCR, MBTD1, ARMH4, FGF14-IT1, ITGB3BP, MMP2, FOXN1, COX7A2, BLVRB, LOC286437, GBA1LP, MIR611, ARHGEF7, HSPH1, BIRC3, TMEM132E-DT, LOC646214, HAGHL, ESS2, C19orf48P, KRT3, MIR3661, ANO1, FAN1,
CCNA1, LOC100505795, DGCR5, EFCAB6, CDS1, DNAJC27, CRTC3, HLA-H, LGALS9C, LINC01816, MCRS1, ABCE1, H2BC1, GRM4, FAM53C, MIR3621, FAM131C, EMC2, ADRB2, ABTB3, ACYP1, LONRF2, CDC25C, KHDC1L, LRRC8C,
TASL, MIR455, ELK4, HSPB6, MATK, MIMS1, BIVM-ERCC5, FRMD4B, MIR503, BAK1, ABCA3, CPA5, ATF6, ATP1B4, EIF3L, DPY19L2P4, MID2, LOC100128164, ALDH5A1, C2CD4B, CALHM5, LGR5, CASQ1, LIN7C, DSG1,
FERRY3, CCT2, EDNRB, ADM2, CNIH4, DDN, DAPK2, INSYN1, CLDN4, ISM2, ECHDC3, COX8A, BACE2, ALG1L1P, EVC, MCMBP, FUCA1, CMSS1, COPRS, IL2RA, GSG1L, LOC100129027, DBF4B, MIR622, BEST1,
KPTN, MIR33A, CNN1, LYSMD3, KANK4, CDKN2C, ADGRL4, LRRC7, ARHGEF19, DGAT1, KLHL18, FAF1, LOC91450, LMTK3, CDK17, KLHL2, IWS1, DOP1B, GREM2, MIR3190, H2BC6, IL17REL, FBXO9, ACVR1C, EDRF1,
CYC1, APCDD1, BLOC1S5-TXNDC5, EEF1B2, EYA2, LOC154449, MC5R, LOC730102, GRHL2, LYSMD4, CHRDL2, ING1, KCNC4, LILRA2, FNDC4, KEL, ABCC11, SACK1B, FPGT-TNNI3K, ADAM22, MCU, IER5, DHRS1, HTR5A, GARIN5B,
GUF1, MIR218-2, CNIH3, CD276, GPBAR1, ANAPC11, GHITM, GRIN3A, C1orf105, KRT5, UQCC4, BANK1, AGO3, FOLR1, FBXO36, ACBD3, LOC100288842, CMTM6, G6PD, MIR329-2, CUL2, GRPEL2, C18orf54, GDI2, ECD,
LOC100131691, MIR205, LRRC39, ARL8B, MEIG1, ACTL6A, CRYBB2P1, COX15, APOC1P1, FSCN2, KDM3A, FBXW9, HTR3C, ASPN, GPR173, HNRNPDL, HYAL2, GLB1L3, ABCC6P2, CHD3, CCL7, LINC00479, DEF8, AFF4, CPSF1,
HTR3D, IER3IP1, ASAH1, AGO2, FGG, AP1AR, LTBR, HORMAD2, HBZ, CCL8, ATP6V1C2, LHX6, MIR3926-1, GABARAPL1, MIR3664, GFI1B, GPIHBP1, CATSPERE, MCTP2, CDCA3, GADL1, ATXN1, SNORC, FAM13B, LOC100630918,
APOOL, ENDOU, COLGALT1, FBH1, CSMD1, ACTG1, CLGN, DCTN2, AP1M2, GTF2F2, RETREG1, LRRC15, C6orf52, CCL21, CD300LD, IL10RA, MIR766, C15orf40, LOC90834, B4GALT7, MIR3679, CTSE, MAGEE2, FSTL3, INTS3,
MIR632, MED16, CDK5RAP2, CYRIA, LINC02877, ATP8B4, CWF19L1, BEST3, ARHGEF12, MIR4329, GPRIN2, C6orf89, LOC407835, DPY19L2P2, CCNY, HDAC1, LEKR1, DNAAF4, LRRIQ4, GPR176, AMOTL2, IDH3A, CUTC, MIR4521, HOXD11,
AGRN, H3C13, CPSF4, LINC00305, ANKRD13D, ATP5MF-PTCD1, USF3, CDK7, KCNK3, CTXN3, GPR50, EIF2D, GIMAP2, CYP4F3, IQUB, FOXF1, CCDC136, CHRNA5, MGAM, F8A2, FAM162A, FKBP7, ATG2B, ARHGEF17, LVRN,
H4C13, CSF3, DERA, ALG1, KLRG2, FCHSD2, GSKIP, INPP1, LDHAL6A, LINC00485, GTF2A1, FAS, EMC10, DCAF7, GALNTL5, CENPT, ANTXRL, ANXA2P2, C1QL1, JUP, FADS1, C8orf44, CRK, AXIN1, LTV1,
INTU, CYP2C18, CEPT1, DNAH5, MIGA2, LOC339593, SACK1H, CHKB, MIR424, MYORG, ENHO, ANKRD20A5P, GPR52, FDXR, MIR19A, DKK2, LOC339666, EPO, LOC646938, AKIRIN2, DEFB132, DNM1L, CYTH2, EIF3K, H4C7,
MAPDA, EPHA10, RETREG2, DPYSL4, IPO7, HAPLN3, HTRA4, ELAPOR2, BFSP2, MESTIT1, DNAH10, FAM76B, GALNT14, MIR149, LMBR1L, GLUD1, COL9A2, DHRS7C, KIF26A, CAND1, MIR99AHG, DUXA, ADGRG2, MIR210HG, DNLZ,
DPYS, DKFZP586I1420, KLF2, CEP44, GNB2, DHX9, KATNAL2, GABRR2, HOXB13, LRRD1, LILRA3, FUBP3, CYP2U1, MIR3650, AP1G2, LTB4R2, C22orf46P, LILRB1, COL20A1, MIR7-3HG, AIDA, MRTFB, HSD17B2, CNOT10, CXCL17,
LRRC8C-DT, MIR497HG, MDGA2, FZD3, MIR4695, VXN, CGB5, MED10, KRTAP5-5, LOC255654, SAMTOR, ADGRG7, FAM222B, KARS1, BHMT, KCNK5, GEMIN8P4, COMT, MIR4714, LUC7L3, LOC286359, ACAN, DCBLD2, FAIM2, MAFK,
LGALS13, ARHGEF26-AS1, HMGN1, B3GNT2, CEMIP, KAZALD1, ITSN1, EDN2, ANKRD20A2P, MIEN1, APP, CPSF2, IGF2BP3, LINC02817, GALNT11, CPT1A, AGBL2, ESRRG, GDA, TMT1B, HBQ1, EFCAB9, IKZF1, MIR3154, MAPK7,
FAM47E-STBD1, ATP6V1G3, C1orf226, BARX2, FAM66D, EEF1A1, NIPSNAP2, GRAP2, CREBL2, FAM167B, AMER1, ASB3, ATP6V0C, CASTOR1, MKRN7P, ANXA9, C19orf53, MC1R, C22orf42, MACROH2A1, ELAVL4, CSF2RB, ATP10B, CDK5, G6PC1,
CDH10, GDPD1, GPR156, C20orf96, MIR3913-2, FOXQ1, CDKN2A, CRIP1, KRTAP3-2, MEIS3, EXTL1, GPR162, INA, CREBBP, GAB1, DZIP3, SLC75A1, KLHL41, CEP57L1, CCT4, CD53, CGB3, C11orf58, LINC00173, DEFA10P,
LOC441666, INSL4, KCNK4, DOCK2, MCTP1, IGLON5, TMEM273, B3GALNT1, LUZP6, C2CD3, LOC100130298, GATA4, JPX, LRRC8B, CIB1, CALML6, CELA1, KRT39, ATP8B5P, KCTD16, GFRA2, H3C6, IL12RB1, ASXL1, DES,
LAP3, KIF21A, MIR369, MAN2A1, ATAD3A, MIR610, ARHGEF10, HMGCL, FAM170B, ANGEL1, HOXA11, GNGT1, GAREM2, LOC284379, LMTK2, LIG4, SACK1F, LARS1, MIR936, MIR4676, C12orf43, ADCK2, GARS1, CCDC177, GALK1,
JAZF1, CDK4, EMILIN2, TMEM266, CCNDBP1, DBNDD2, KSR2, INSL5, CPNE3, LOC644936, LOC100129550, CNNM1, GLB1, ENOSF1, MIR626, GPN2, GBP4, HTR2B, BOK-AS1, CACNA1A, LRRC32, BAZ1A, CHRNA1, ALDH1A1, MIA3,
LINC00317, IL6ST, GUCA1C, LPP, MIR1912, ARL8A, CCDC12, MIR129-2, GFOD1, GLT6D1, MIR3974, MIR125B1, GARIN3, MAP2K4, MARK2P9, DCUN1D1, FBXL17, GRIK4, MED13L, GPR61, FUT8, DUSP13B, MLF1, CCDC141, BOD1L2,
MED15, ENTHD1, ANKHD1, CTH, LOC654342, ATP2B4, MCM7, ARMCX5-GPRASP2, LCN6, DEFB133, GPR55, ADCY6, TENT5C, PRXL2A, ETV7, KIF15, GPM6B, GPSM2, GPR15LG, CPA6, AQP12A, MIR623, DCX, LOC143666, CTSLP8,
H3-3B, DKC1, FMN1, MIR208A, KCND3, HAUS2, CYP46A1, C1S, HARS2, EFCAB14, EBF3, CLDN19, KIAA0040, LINC00200, BTLA, APPL1, MAPK12, LRFN5, IGDCC4, MAP3K7, CTNNB1, H2BP1, CEBPE, E2F4, DHRS4L1,
MAGEC2, MIR302C, EFNA3, ABHD12B, MIR506, MIR3191, DCC, HELT, CHSY1, FAM120AOS, CD96, HIRIP3, SPATA31G1, GSTK1, IRF8, LRP4, CATSPERD, HAL, CYB5R1, ISL1, KRTAP8-1, ARID1B, HS6ST1, LAMA5, CDC42EP1,
DRC4, MIR4799, ADAM5, CLEC1A, DLG3, AHCTF1, FOXC1, CDK16, GABRR1, MCM3, LETM1, ELOVL7, IRS1, KLRD1, KCNQ1OT1, LYVE1, ACY1, GRIK3, KPNA7, H4C11, DLEU2L, MLH1, CSRNP3, CMBL, KLHL28,
DBNL, H2AC17, LKAAEAR1, CACNG4, LMX1B, CCM2L, CASK, ARSD, EVI5, GUCY2EP, KCNK2, ADIG, MIR4748, GRIA2, MBTPS1, DHX40, EDA2R, LOC643339, ESF1, GAD1, UTP4, CARD11, CNEP1R1, IRAK2, FPR2,
EMC6, CNPY4, BBS5, ARPP21, ERCC6L2, CENPN, MAS1, FGF3, PRORP, CENATAC, AHDC1, CCDC116, HPF1, LZIC, NICOL1, C11orf40, CCDC137, COL19A1, ACE, ABCB9, MIR142, ASB6, CCKAR, MIR4655, KBTBD8,
MIR4798, MAFA, GPR143, ANKDD1A, ALG9, IFNA8, KLF1, DRC12, DPPA5, MEPE, CMC1, ADISSP, LOC283922, MIR122, ATP6V1H, HPSE2, CPTP, CYLC2, BCL2L2, MUCL3, LEUTX, GALNS, HCFC1, CARTPT, DAPK3,
LOC286238, MIR133A1, ESRP1, DIPK2B, MAML2, MIR216B, DEFB119, ERBB3, CCDC17, SPMIP3, CCL19, MIR4650-1, LSM7, CCDC178, COL4A4, EMC1, EPOP, LAMA4, MIR1976, KCNJ8, GBGT1, LINC01121, FIG4, FEZ1, ACHE,
DQX1, CSRP3, GATAD2B, EGLN3, ME3, GOT2, ANKUB1, ANKRD17, CACNB4, FGF14, CLEC4C, ATG10, CCDC144NL, GAMT, KCNIP3, HSPA6, LOC100132735, CLTCL1, METTL9, LOC400940, MFN1, KDM5B, ARNT, LOC100506801, MCM8,
KPNA4, ARHGAP26, GPR31, KCTD20, GCLM, MIR373, KIAA0930, KRTAP10-4, LOC642852, DBT, MIR1324, EDC4, C20orf144, GPRIN3, MIR548F5, ANKRD55, CYP2C9, HSPA4, ATP11AUN, GPX2, MAGI1, ADAM32, ACP6, VMA22, FZR1,
DRC7, LRIF1, JHY, BAG5, DNAJC16, MFAP4, MIR4731, GKN2, MIR770, CNNM4, CIBAR1P2, CNTNAP2, PZP2P, FRMD7, DNASE1L2, MIR1284, CBLL1, CABP7, SLC19A4P, MIR371B, FLT3, DIMT1, COL1A2, APOB, CAV3,
C11orf86, HOXC8, CCDC124, CAMK2D, H2AC7, JARID2, JAML, CAPN15, LOC145783, CHMP4B, APH1A, DYRK1A, MIR1258, CENPS-CORT, MIR1244-3, FMR1NB, LILRB2, GPR161, CTTNBP2, LOC100287036, IFT88, H2BC13, DHX36, KIF16B, ADRA2B,
KDM4A, HSPA9, MIR1231, BDNF-AS, FAM215A, CD9, KLC2, MLX, MLN, CRIP2, LFNG, CLSTN2, LCOR, KCNG2, CCDC169, CCKBR, CYP2F1, LGI1, LOC100134868, LINC00324, HINT3, AP2M1, LRP6, ATP2A1, ANAPC13,
ODAD3, CHMP2A, MAST1, MBLAC1, MTARC2, FGA, TSLIG3C, MAP6D1, C12orf71, AP3D1, HCG4, KRTAP5-3, KDM5D, CFTR, CHRNA4, DSCR10, AKAP12, DENND1C, MIR19B2, LHFPL2, LAIR2, MIR4471, FHOD1, HBG1, G2E3,
FAM204A, C3, MIR3616, GRB10, GNPDA1, LOC100129620, BRINP2, HS3ST2, MIR4759, C1QL3, ATP8B1, KLHL33, GSTA1, CR1L, ITM2B, BPIFA1, HNRNPA3, ERC1, FANCD2, IL27, MIR942, CD5, EME1, C1R, COX7C,
KIAA0319, CDKN2B, ARHGEF10L, ALS2CL, MIRLET7BHG, ASPDH, FGR, LAMTOR5, H2AC18, FAM111A, MIR4503, MAPRE1, KIF13B, ATP9B, MAK, MIR516A1, MIR491, GUSBP5, FBXW12, KIF19, C17orf107, MIR3591, LRP8, CLEC4E, BRD8,
DCLRE1A, MAP1LC3B, H3-3A, ARB2A, LGI3, C5AR2, EEF1AKMT2, ARF6, ACOT9, CDKN2D, CHP1, LINC00475, BCKDK, KRT28, GDF6, ATF7IP2, ABCC5, HMCES, AVIL, EIF5A2, LINC00319, ECE1, LINC00313, HTR1B, NALF1,
MIR19B1, FERMT2, IFNW1, ADRA1A, HNRNPR, DUS4L, GPRASP2, DDX53, LOC100131496, ANAPC7, IFNA10, LOXL1, ELF5, IPO13, ADGRE3, CFAP47, KXD1, LONRF1, ARL17A, KCNK1, FAM156A, DNAJB11, C6orf141, IRF9, LCORL,
CFHR2, TMEM268, GFPT1, CCK, FBXL13, KCNA1, CAPNS1, JUND, ATP6V0A2, GAS6, APOA2, GLCCI1, GINS3, CAMKK2, ACER3, MIR1915HG, CAPN9, COPS3, MGLL, LOC728084, GPRASP3, CTPS1, KIR3DL2, CISD1, ERVMER34-1,
ARF1, DLX2, LOXHD1, ARID3B, ITGA2, FASN, DYNLT3, MIR125A, GPRC6A, ABCC6P1, GFM2, CCDC140, MIR4485, CCDC174, ASIP, MIR3654, CTSB, CCDC70, DNAJC3, MARS1, DSG4, CELF5, PRMT2IP, FAM117B, VPS50,
CCDC160, CTNNAL1, LMBR1, FAM3A, CCM2, CHST3, CABLES1, ELMOD3, FUZ, FETUB, LRG1, EFNB1, KBTBD7, BKGD, MICU3, MIR548F1, CACNA2D3, ELP3, SPATA31F1, ALDH1L2, GUCY2C, GEM, KPNA6, MEIOC, FLJ25758,
GRM8, CASC3, CYLC1, GAR1, C21orf58, MAPK13, HSD17B13, DOCK4, CXCL5, MARCHF10, HOATZ, MIR296, IBTK, AURKC, FOXO3, LOC100129316, GFOD2, ATRAID, IFI27L2, CD164L2, CFAP157, MIR99A, CCNT2, ETFB, LACC1,
ARB2BP, ANKRD28, DSG3, DNAH7, CD101, LIN28B, FIP1L1, FECH, MARCHF8, ADNP, ALK, BRAP, C1GALT1, BCL6, CAP2, ENGASE, IGBP1, LOC375196, LINC02902, DNAJC6, KSR1, LINC00575, FLJ43879, STYXL2, LOC256880,
ETFDH, LOC100506393, AKT1, FYN, GALNT2, IRX5, ARHGAP11A, MIR591, KDELR3, MCM3AP, CIZ1, GYG2, AXDND1, MIR4774, HEPACAM, KITLG, CIRSR, CEBPG, APOA5, ADAM11, CTXN2, BBOX1, AGR3, BSND, CTNNBL1,
CRY2, CDH6, MC3R, CNOT8, ODR4, LOC648987, CCDC24, GAP43, KCTD14, LOC100505474, CCDC121, CNTD1, GNG10, ARL6IP6, IGFBPL1, TASOR, CCDC144CP, MIR520D, LRRN2, MBNL3, ENPP1, FNDC11, DUOX1, HECW1, ARHGEF2,
MAPK9, FAM66A, HRNR, A4GALT, KCNG3, KLHL9, FLJ42351, HBB, DEDD, MTARC1, GMCL2, LRMDA, IL37, EXOSC10, MIR4422, GALR3, DIO2, FOSL2, PSME3IP1, BPIFB1, H1-2, NTMT2, DPPA3, CNNM2, LIMK2,
AMIGO3, AEBP1, FGF4, EML6, ADAMTS18, ARHGAP42, MIR338, CRYBA1, MACF1, MIDEAS, ATP5MC3, BSDC1, CCDC42, CCDC77, FUCA2, LINC00851, MIR3714, FGF2, CPT1B, FAM3B, CAB39, HIGD1B, FOXA1, CSDE1, IL20RB,
ABHD10, ABHD13, CFAP20DC, AGAP1, IMPG2, ACTN1, CENPQ, CHUK, LGALS3, LRP1B, MIR664A, GATM, MIR3183, DYNLL2, FBXW5, ANO9, HYPK, LINC00308, GAS2, LOC146513, FKTN, H2BC8, GRIA4, GLB1L, GIMAP7,
CTNNA3, MIR1-1HG, ITIH1, LINC00482, TEX56P, FAM120A, CCDC71, AP5S1, FAR2, MATCAP2, CLDN14, HSP90AB4P, BAAT, LOC400655, MIR4673, APOBEC3B, HECW2, MIR377, C3orf52, BRME1, MIR1295A, GSPT2, AIRIM, KYAT1, CTNS,
ICAM2, H2BC3, CCDC68, GFER, ATG9B, CYTOR, CYP2E1, EIF2AK1, FPGS, GAN, ATXN1L, IL12RB2, SLF1, MIR4317, GNB3, KNDC1, KCNJ18, MMADHC, LINC02210, BABAM2, CPS1-IT1, FAM171A2, MIR4652, DBNDD1, HPVC1,
MAPRE2, DGCR6, METTL18, FCN2, FIS1, KCNMB1, ABR, MALL, F2RL1, IFITM1, FAAH2, CRYBA2, METTL21A, DENND4B, LMOD3, FAM149B1, BAALC-AS2, IL1RN, B4GALNT3, LOC100126784, HIVEP2, CASC15, HERC2P2, MIR4701, ANKMY2,
MIR4279, CATSPER4, CGRRF1, DUS3L, BEX5, BTBD2, FSAF1, MCUR1, CFAP119, CAPZA1, ARPC4, CHRDL1, C11orf68, MIR4480, SAXO5, C14orf93, C7orf25, ADCY10, CYB5B, LY6E, MIR4661, MESP2, GTF2H3, ETV4, DCTN3,
NHSL3, ARHGDIA, LOC100133315, DROSHA, GSTM1, FBXL16, DDX6, AKR1C2, COX7B, DEPDC5, ACO2, IDO1, CBL, ATRNL1, LINC00473, KRTAP5-10, ARIH1, FSHR, ART5, FAS-AS1, ATM, LOC643802, JAKMIP2, INSR, MIR4535,
KCNAB2, FCGR2A, GPC2, ASGR2, FBXO33, CCL11, MIR148A, CES4A, CLEC3B, EML2, LOC253573, CREB3, CLDND1, DHTKD1, GPA33, ANKRD6, LTBP1, KLHDC7A, FREM3, CPED1, MIR4258, LINC00520, MIR4679-1, EIF4EBP2, DLGAP5,
ENTPD3-AS1, LINC01559, HELQ, ECPAS, CARD6, CPPED1, LIN7A, CFAP97D1, HP, BIN1, HDDC2, MIR205HG, ALOX5AP, LBH, KRTAP5-2, ALX3, FAM50A, LOC100130452, KCNE1, KMT2E, FRMD5, DOT1L, MIR200C, EXOSC6, FAM114A1,
FCRLB, DNM1, HK3, GEMIN5, BACH2, CYP1B1, CCDC127, JTB, GRK3, DLG4, BMI1, IL18RAP, MIR940, DMRT1, MCUB, CYB5D1, GALNT18, LOC100507634, KRT33A, DHX8, GIGYF2, IFNGR1, MIR1193, GAL, AGK,
MIR520E, LOC100132352, CADM2, FLJ44511, ABRA, ARPP19, CHDH, CARNS1, ACOT8, GOLGA8A, LRRC20, FLCN, CHST11, MATR3, DUSP29, MIR759, GRSF1, HNRNPKP3, CDO1, DNAAF1, LRRC74A, IMPDH1, CDH23, ANKK1, CRMA,
MANBA, MIR18A, DAGLA, CRKL, CES5A, HYI, HADHA, LINC00207, ARHGAP17, ARX, MDK, KCNC3, DNAJC18, KCNJ6, HIVEP1, ALPK2, CPA1, FSIP2, SEPTIN4, GIT1, HCK, CCDC112, CRCP, MIR2117, GDF9,
FRK, GLTP, LOC100128531, RTL8B, DGKQ, LETMD1, CKAP2L, GDF5, EFS, AP1S3, GSN, GTPBP4, KLHDC3, COX6A1, ATOX1, FBXO10, FLJ40194, CCDC32, CELA2A, ACSL6, GLYATL3, C1orf74, CHKA, IKBIP, CC2D1A,
C16orf86, INMT-MINDY4, LINC01551, IL18R1, MIR4530, CYP27C1, BAIAP2, MIR873, AJUBA, GPR135, ERAS, HMGN2, GBP2, MAML3, GPD2, ARFGEF1, LOC441204, MIR548AC, LINC00272, KLHL40, CA3, MIR3668, FCGR2B, MDH2, CLEC10A,
CLU, BTN3A1, CCNYL1, MIR30A, LRFN2, BAGE3, MAGEE1, C1QL4, CCDC14, AKAIN1, CHRNB1, DIAPH3, FUT7, C17orf78, APRT, GPR158, ITIH3, LOC439994, CORO6, ARHGAP5-AS1, RFLNA, ALCAM, HTR3E, ALDH2, CT55,
HSD17B7, ATOH1, IL1A, ACBD5, IL31, IRAK3, BATF3, MIR126, ICAM5, ABHD15, KLF9, GADD45G, CCDC8, CIAO1, GAPDHS, CZIB, DIABLO, EEA1, ABHD14A, AMHR2, LRP3, ING2, AGAP11, CDC14B, BMP7,
MIR4680, KCNQ5, LOC100287632, HTR2A, IGFBP7, GGPS1, CD300LD-AS1, CERS1, ERICH1, DNM3, MIR301B, C17orf58, GPR101, CYP2C8, LOC283856, DOP1A, ISG20, IL23R, CARS1, CEACAM4, C10orf53, KCNJ16, KLHL34, HBG2, CADPS,
MMP19, JCAD, MAP4K5, CYP2G1P, FLAD1, EZH1, MITD1, CDKN3, LRRC17, HSD17B6, API5, DENND2A, GSDMD, CTNND1, COG6, LHX9, MIR4707, CNOT3, LINC01548, C5AR1, AP3M1, SACK1G, CCDC107, L2HGDH, C3orf36,
ILF2, MIR1-2, CLNK, ADCY1, LOC100287944, MAT1A, MIR101-2, LTF, MIR2116, CCN1, LOC100288974, LAMP5, AGMO, DRC10, MIR4453HG, EPHA3, KRTAP10-10, LAS1L, PATJ, HMOX1, CABYR, LOC284648, DDX60L, HIP1R, LOC100507424,
APOL3, CAPN8, COQ10B, MIR4256, FADS3, GUK1, MIR4803, GALNT6, DICER1-AS1, ELP6, DENND5A, LOC100130451, AMN1, DDX21, HELZ, IFT122, CIROZ, LOC100131347, CARNMT1, BRD9, CLDN11, LOC643387, CCDC148, DTNBP1, AICDA,
MINAR1, DDX60, DUSP18, GPR107, ART1, MIR4681, LIPC, CASQ2, METTL26, KCNIP1, LALBA, CLCC1, AOAH, CHERP, CIBAR1, DDX41, MRTFA, CEP15, LOC100133461, CMKLR1, SNHG29, LY6G6C, CNOT1, LRRC73, RNASE2CP,
FRMD1, FRG1, C20orf204, LOC100505978, ABCA6, LINC01558, IL33R, APOL2, CENPH, MIR27A, ZNG1A, IL18BP, GPRC5B, HAUS8, CAMK1G, NOCT, ALOX12B, CYYR1, BNC2, DNALI1, DNAJB13, DUSP3, DOK2, HACE1, ATP7A,
BTG1, GARIN5A, CRYZ, ELOVL4, BMS1P4, H2AC15, IRGC, LOC284788, ACVR2A, LOC283038, E4F1, LINC00460, GCSAML, KAT2B, ARHGEF1, MIR4741, ADAD2, ASGR1, FMNL2, DDX17, ACOT6, IRF2, FIGN, ADGRG1, EMP2,
DNAJA2, DNAAF11, ENO3, LIMD2, CHADL, MIR4531, FASTKD5, DHDDS, HNF4A, DPAGT1, CREB5, EPHB3, CENPF, CD160, ATXN3, LUC7L2, ANXA3, CNBD2, IDH2, DPP7, CLCA2, LOC283299, CPNE8, ARMH1, GOT1,
FRZB, HADH, ARPC2, CFAP299, GALK2, HNRNPUL1, GPN1, MIR4319, LINC00515, HOXA10-HOXA9, MIR92A1, MIR372, KCNAB1, FKBP1A-SDCBP2, DYNC1I1, GP5, SNHG32, BTBD1, ARHGEF6, B4GALT5, ATP10D, LRRK2, MIB2, DAPP1, KRTAP4-4,
FOXS1, GSTCD, LRRN4CL, ABCA1, GPR15, C2orf66, CCNQP1, H1-4, LOC339298, GLYATL2, MIR581, BUB1, LINC00410, ECEL1, ANLN, KIF9, MATN3, ADAMTS2, KLHL10, CMC4, IQGAP2, DNAL1, MAB21L2, VEGFD, HES3,
LPIN1, CFLAR-AS1, MIR196B, CLDN23, CCNT1, IFIH1, FBXW11, KLC3, KIAA1549L, DCAF12, MIR1538, CCDC38, LRRC37A3, GPAT4, FASTKD3, ENY2, KRT19P2, MLPH, MIR193A, LOC653160, MIR181A2, BCDIN3D, DSC2, ALKBH8, KCNN1,
MCIDAS, ASRGL1, CKAP5, CD207, MIR505, CCDC144BP, HOXD13, EPPK1, MIR1537, GOLPH3L, MIR3913-1, PGCKA1, EGOT, DVL3, KCTD3, CEACAM16, ATP8B2, CPD, LHB, ANK3, IGF2BP2-AS1, HEATR5A, LOC641367, LOC728175, ITGB6,
KIF13A, COXFA4L3, DDX5, LOC728739, H2BC7, LIPE, IARS2, LHFPL6, LOC100130700, MFSD1, PEAK3, GSAP, SLIRP-OT1, IFNG, MANSC4, FBXW7, BCAN, EXOC3L4, ICE1, H2AZ1, CORO1B, LINC02872, CHRNA6, MIR583, MIR9-2,
FAM78A, MIR155, FFAR1, MIR3155B, LCN12, CD63, MIR4667, LRRC38, FTO, FAM81B, ITPK1-AS1, ARL15, MIR4291, MIR526A2, CSK, LIN9, LOC100506083, MIR1181, LOC400620, HNF1A, CNTNAP3, AZIN1, GTF2I, LY86, AHNAK2,
LINC00518, MIR1343, MIR568, MIR4724, TOGARAM1, HACL1, B3GALT1, GINM1, CLEC2B, MIR375, HAUS4, MIR3665, MIR661, ACTL10, GPATCH2, CALCOCO2, ENAM, COX7A2L, BNIP3L, JMJD6, ASPA, CDC7, HTR1E, ABCD4, ESRRB,
HMGB2, ANKMY1, CCL25, ADARB2-AS1, H2AC4, GALP, BRWD1, CBS, MGRN1, CHN1, ESD, LIMK1, GTPBP8, LOC100130264, MMP16, FOXP3, DRD5, BNIPL, CD8A, MAGEA1, KLF16, CDC42SE1, ACAP1, FKBP9, BARHL2,
KRTAP10-6, DNAJC28, GSTP1, MTNAP1, ADAM6, CAPN3, CPNE6, HSPB1, F8A1, LCA5, ARIH2OS, KRTAP12-3, HMGCS1, ERF, CDK19, MIR320D2, LRRC28, C1QTNF7, HIPK1, CD1C, JMJD4, CCR10, DYRK3, GTF2F1, HOXC13,
GPS2, MEIS3P1, MIR4672, GRIK1, ASAP1, MADCAM1, AP3B1, MIR601, IYD, H2AC21, ACRBP, MIR4523, MANBAL, HDAC3, MAGED1, FANK1, TAFA3, MCTS1, DBR1, LOC339166, ADAM19, CD19, CREM, IFFO1, JPH1,
ERI2, GPLD1, LAMA2, CASC2, LINC00320, MAN1B1, KRTAP17-1, CYP4F8, ITIH4, EDDM3A, ADAM8, MLIP, FAM9B, EBF1, CMKLR2, CYBB, CFAP298, HPX, MIR4788, GTF2A1L, LOC150776, GARIN4, LOC100130987, BCL2L14, DNAAF5,
POPDC1, ANXA13, LOC100289495, DEFB1, LYPD1, CXCL16, CLCA3P, C5orf46, C14orf180, ATP6V0E2, LITAF, GALR2, MIR4654, DUS1L, CRTC1, BCL2L15, LINC00471, HOXB3, FAM25A, IFI27L1, CENPU, MLLT6, COX6C, ATOSB, ASB2,
TEX55, MAP3K15, B3GNT4, BTN1A1, HSPBAP1, FOXB1, LNPK, MIR769, EPOR, DCP2, FAM168B, CMTM5, BAD, MDFIC, IQCF5, SPACDR, IL23A, HTR2C, IGF2R, LOC100272217, JAZF1-AS1, CPEB1, AFAP1-AS1, CD40LG, ATP13A3,
FAM218A, MAIP1, FBLN1, FRS3, GNGT2, MARVELD3, CABP5, KCNK10, HELB, GAA, AGFG2, CSDC2, NOPCHAP1, KAT6B, KIF1A, GABRE, LOC100289473, IQCF2, ACOT12, HHLA1, ELF4, KRR1, CXCL9, HMGXB3, HES5,
BCL2L12, BTF3P11, DACT2, MIR20B, MIR548Q, GRIN3B, CDPF1, AP2A2, HECTD3, AGRP, ECHDC1, LYPLA2, INTS7, C2orf80, LINC01600, CREBRF, DUSP15, KASH5, CASP1, INGX, BMERB1, BABAM1, LOC100129534, MICAL1, DUSP11,
LOC283194, CYP4V2, MIR629, MAPK14, IFRD1, LYL1, KRTAP9-1, IGFL1, CTR9, AK7, MFAP1, C12orf56, HELZ2, CRX, GPATCH4, COL9A1, GPATCH1, H3C1, CFAP46, CDH9, DUT, GSTA4, DCLK3, ERGIC3, B2M,
LINC00235, CHST4, FAM66C, CRYBB2, ARID3A, LCE1F, ABCG4, ARHGAP5, GIMAP8, KIRREL2, CORO7, NEXMIF, CENPW, CNGA4, SHISAL2B, ARMH3, IDH3G, BIRC2, FAM181B, KDM6B, GATA2, DDX11, LINC00092, CNTN4, LOC286094,
SERTM2, ADCY2, E2F1, METTL22, CELF3, FADD, COL6A3, HAP1, KRT8P41, ANKZF1, APBA1, ATP5F1E, LRP2, MIR4290, GPR150, MIR3684, MAPK8IP1, BLOC1S6, LOC100289656, DECR1, LINC00051, ADCY3, BTBD8, MIR219B, AMPD3,
IL33, HPR, FAHD2B, CAMK1, CCDC93, DNAI7, AMPD1, KERA, LARP6, ADAMTS8, IFI27, LSM11, AKR7L, ATP6V1D, CPSF4L, MIR3921, GFRA3, CETN4P, CHRM1, CD47, BET1L, MAST2, KRT78, DOCK8, DYNC2H1,
AGTR1, GIPC3, CBR4, GPR152, ADGRE1, GALNT16, IZUMO4, APOF, CLK1, HGSNAT, GLMP, ADORA2A, BRIP1, DDX54, SLC49A4, ABCA17P, MIR520G, LOC286059, MIR26A2, FLNB, ACVR1, CYFIP1, KLHL29, BIK, IFNA16,
EIF4ENIF1, C1QTNF6, CAT, LCE1B, CLEC6A, AKIP1, AP1S2, CCT3, MIR3188, DEFB112, ANGEL2, ITPR3, FAM43A, GPHA2, MIR3660, ANKRD10, LEP, CCL27, KLF12, HMG20B, MIR517B, KLRC4-KLRK1, HOXB6, PCLAF, IFNA2,
ABCA13, AK9, GPN3, HTRA2, ANKIB1, LPCAT2, CIMIP2C, BLCAP, CFAP221, CACNA2D2, GGN, ALG11, COL18A1, FBXO47, MIR105-1, HDC, GSTZ1, LOC100630923, CHCHD1, EOGT, VCF2, HRH2, DHFR2, KRTAP23-1, CCDC66,
ITGBL1, MIR518C, HIP1, MIR4260, ASAP3, GUSB, BLTP2, CALHM1, HOMER2, C3orf70, LOC100130691, CCNF, ADAM2, GPR25, FLJ37035, FAM120A2P, CIART, C1QTNF4, GPR37L1, BOLA3-DT, CKS1B, FNIP2, MLLT10, MAB21L3, DYNLL1,
CYP26B1, GPC3, MIR339, LAPTM4B, DMD, GMPPB, HNRNPUL2, ATP1A1, HECA, ANAPC4, MAMLD1, BAX, CST9L, M1AP, CD99P1, HRC, MKS1, ACKR3, MIR3943, MBOAT7, KIAA1755, GNE, LOC389247, C11orf21, APOL4,
ASPHD1, AURKA, GDF2, ICAM1, GCGR, LINC00426, DHRS3, FBXL8, DLGAP2, MIR4518, MIR4670, ING3, HAO2, AP3B2, FLI1, EPCAM, LOC100130950, IZUMO1R, CCDC171, GREP1, LOC285740, FOSL1, MARVELD1, H4C16, HSD17B7P2,
FMNL3, ASB1, LOC100289230, FAM180A, C5orf22, INSRR, DDB1, GADD45B, SPINDOC, ARL6IP1, FXYD6, EXD2, HOXB9, ADAMTS4, VPS26C, DESI1, MAPKAP1, FAM228A, CALM2, CLDN15, MIR105-2, FAM156B, GRK5, HLA-DQA1, CNIH1,
GSTA3, DUSP7, METAP1D, CACNA1H, RIDA, CCDC134, CXCR5, GYG1, DDIT4, FAM133A, CLRN1, CTNND2, IRX6, FRAT1, HOXD3, CENPB, CBX8, ARPC5, HERC1, CPNE9, C17orf100, BCL7B, LMNTD2, CNTFR, ISOC2,
EFNA4, MGC15885, AKR1C6P, COL14A1, CASP6, LIPM, GRAMD1B, MKKS, DIS3L, FGF11, COX4I1, LYPD6, CPT1C, FADS6, JAGN1, ARFIP1, BCAP31, GOLIM4, MAP1S, LY75, ANO8, LYPD3, DHRS4, LOC100506122, ALYREF,
CFAP65, HMGA2, MIR4439, DDX11L10, TSPOAP1, CABP4, CDIN1, MIR10B, DOLPP1, DAGLB, MIR4740, CCDC88C, CCDC190, MIR517A, CNPPD1, CENPA, CEP104, CBY3, BGLAP, RADX, CDHR4, AGL, GDAP2, GRM7, RHEX,
DGLUCY, KCNJ11, AKR7A2, CST11, MMP20, IFNGR2, HEATR1, HAUS7, ACAD8, TLE5, LATS2, DUSP12, EXOC8, C10orf71, BMP2, ADH7, EPPIN-WFDC6, ALPK1, HYMAI, DSG2, GRHPR, HOXC9, FJX1, MIR4800, FIZ1,
DOK3, GPR183, ERICH5, INO80B-WBP1, CCL22, LOC100505622, LRP1, MLLT10P1, CEP89, FYTTD1, ANKRD34B, AACSP1, EXOC3-AS1, KIF23, ARHGAP27, ARRB1, PLPPR2, FMO3, LOC100131289, LOC440434, LOC100507217, HNRNPH3, HEATR6, DEPDC4, GYS2,
CYP2A13, GAS2L1, LRRC8E, LINC02901, CDK5R1, CARD10, CLSTN1, CHAC1, FHOD3, TEX44, MIR548AN, ANKRD63, MIR411, ATG4C, CWC27, SLX9, LOC100130331, IMPDH2, KIT, KLHL11, ADAM29, LINC00112, CRYGB, CLRN1-AS1, MIR3196,
CACNG2, KDM4D, ARHGEF28, FOXN4, CD82, MIR4696, RUMY1, LHFPL3, MBL2, C7orf57, LRPAP1, MBNL1, LMO1, CENPL, IGSF11, GLUL, CBX2, ABI1, ALG14, MIR1206, KLK2, DLX6, CNN2, LRRC75B, DCDC1,
CHD5, HYAL4, CYP2W1, DYRK4, LOC100507501, ECSIT, CD40, GJB2, CHD7, MIR1266, FEV, CIMIP6, BDKRB1, LOC100294362, CCDC6, FANCE, ABTB2, EIF4A1, CYFIP2, IL20RA, BRD10, GABRA4, FLYWCH2, ADSS1, HOXD12,
CXCL6, CD2BP2, CNGA3, ANKRD19P, GLDC, MIR4669, MMAA, H2AC11, MIR1287, MIR4281, ANXA1, GBX2, CTAGE10P, HACD3, ELF3, ISYNA1, ARL4C, CEACAM8, FAM3D, MIR147B, METTL1, GABRB2, MIR4776-1, LPAR3, APAF1
